nuclear speck
Xenopus tropicalis, Gene Ontology annotations

A discrete extra-nucleolar subnuclear domain, 20-50 in number, in which splicing factors are seen to be localized by immunofluorescence microscopy.

Identifier: GO:0016607
Synonyms: nuclear speckle; nuclear speckles; splicing speckle
Parent terms: is a nuclear ribonucleoprotein granule
Aspect: cellular component
Evidence codes: IBA biological aspect of ancestor; IEA electronic annotation; ISS sequence or structural similarity

Genes annotated directly (3):
- srsf3 (serine/arginine-rich splicing factor 3): located in, IEA | is active in, IBA
- fam76b (family with sequence similarity 76 member B): located in, ISS | is active in, IBA
- ppp1r8 (protein phosphatase 1 regulatory subunit 8): located in, IEA | is active in, IBA

Genes annotated directly: located in, IEA (84):
sumo1, srp54, prpf18, prpf40b, sarnp, prpf6, dazap2, mtrex, glis2, maml2, ogg1, prpf4, srpk3, alyref, inppl1a, maml1, thoc5, sf3b1, fto, ppp1cc, thoc3, hnrnpu, rbm8a, setd1a, atoh8,
srsf1, crnkl1, srsf6, zc3h14, tenm1, casc3, arl6ip4, spop, dyrk1a.2, cdk13, LOC116406627, ctr9, thoc7, ccnl2, nxf1, ylpm1, ppih, pspc1, gtf2h2, cpsf6, ppp1ca, cwc22, nono, scnm1, sfpq,
psme4, setd1b, dhx36, cdc5l, maml3, znf830, rbm15b, rbm11, eif4a3, pnn, smndc1, toe1, rchy1, habp4, ascc3, pias2, sf3a1, ccnl1, dgkq, prpf40a, msl1, cbll1, prpf31, srsf5a, rnps1,
srsf10, pias3, wt1, abitram, pskh1, pqbp1, ddx46, pias1, pin1

Genes annotated directly: located in, ISS; IEA (8):
alkbh5 arglu1 cdk12 dyrk1a fyttd1 smu1 snrnp70 wtap

Genes annotated directly: is active in, IBA (11):
akap17a, poldip3, aff2, u2af2, LOC100497901, rmi2, tut1, chtop, pnisr, hspb3, plcb1
